Organism: Mus musculus
Source: CellMarker 2.0
Tissue: Undefined
Condition: Gastric Cancer

Marker genes (1):
- Cd163 (CD163 antigen): experiment (PMID 34433583)

Cell type: Macrophage, Undefined, Gastric Cancer
Cell Ontology: CL:0000235
Papers: Epigenetic promoter alterations in GI tumour immune-editing and resistance to immune checkpoint inhibition. Gut 2021 (PMID 34433583)
